# TG(18:3(6Z,9Z,12Z)/o-18:0/20:3n6)

Organism: Homo sapiens
Source: Harmonizome dataset HMDB Metabolites of Enzymes
Set type: metabolite
Association: protein-metabolite associations by manual literature curation
Measurement: association by literature curation

Genes (34):
- APOA1 (apolipoprotein A1)
- APOA4 (apolipoprotein A4)
- APOA5 (apolipoprotein A5)
- APOB (apolipoprotein B)
- APOC3 (apolipoprotein C3)
- APOE (apolipoprotein E)
- CD36 (CD36 molecule (CD36 blood group))
- CEL (carboxyl ester lipase)
- CES1 (carboxylesterase 1)
- CETP (cholesteryl ester transfer protein)
- CPT1A (carnitine palmitoyltransferase 1A)
- CPT1B (carnitine palmitoyltransferase 1B)
- CPT2 (carnitine palmitoyltransferase 2)
- DGAT1 (diacylglycerol O-acyltransferase 1)
- DGAT2 (diacylglycerol O-acyltransferase 2)
- LIPA (lipase A, lysosomal acid type)
- LIPC (lipase C, hepatic type)
- LIPE (lipase E, hormone sensitive type)
- LIPF (lipase F, gastric type)
- LIPG (lipase G, endothelial type)
- LPL (lipoprotein lipase)
- MGLL (monoglyceride lipase)
- MOGAT1 (monoacylglycerol O-acyltransferase 1)
- MOGAT2 (monoacylglycerol O-acyltransferase 2)
- MOGAT3 (monoacylglycerol O-acyltransferase 3)
- MTTP (microsomal triglyceride transfer protein)
- P4HB (prolyl 4-hydroxylase subunit beta)
- PLB1 (phospholipase B1)
- PNLIP (pancreatic lipase)
- PNLIPRP1 (pancreatic lipase related protein 1)
- PNLIPRP2 (pancreatic lipase related protein 2 (gene/pseudogene))
- PNPLA3 (patatin like domain 3, 1-acylglycerol-3-phosphate O-acyltransferase)
- PNPLA4 (patatin like domain 4, phospholipase and triacylglycerol lipase)
- SLC27A1 (solute carrier family 27 member 1)

Link: http://www.hmdb.ca/metabolites/HMDB53253
